# arteriole endothelium

Organism: Mus musculus
Source: Alliance of Genome Resources curated wild-type expression
Aspect: anatomical structure

Genes expressed here (1):
- Ptprb (protein tyrosine phosphatase receptor type B): (TS28, knock-in reporter) PMID:17360632

Identifier: EMAPA:36286
Parent terms: is a arterial system endothelium; part of arteriole tunica intima
